pantothenate kinase-associated neurodegeneration
Mus musculus, Alliance of Genome Resources disease annotations

A neurodegeneration with brain iron accumulation that has material basis in autosomal recessive inheritance of mutation in the PANK2 gene on chromosome 20p13.

Identifier: DOID:3981
Synonyms: brain iron accumulation type I syndrome; Hallervorden Spatz disease; Hallervorden Spatz syndrome; Harp Syndrome; Hypoprebetalipoproteinemia, Acanthocytosis, Retinitis Pigmentosa, and Pallidal Degeneration; juvenile-onset neuroaxonal dystrophies
Parent terms: is a autosomal recessive disease; is a neurodegeneration with brain iron accumulation; is a movement disease; is a basal ganglia disease; is a Nervous System Heredodegenerative Disorders
Evidence codes: IEA electronic annotation; TAS traceable author statement

Associated genes (7):
- Pank3 (pantothenate kinase 3): implicated via orthology, IEA based on CAB1 (Sce), fbl (Dme)
- Sncb (synuclein, beta): marker via orthology, IEA based on SNCB (Hsa)
- Pank1 (pantothenate kinase 1): implicated via orthology, IEA based on CAB1 (Sce), fbl (Dme)
- Snca (synuclein, alpha): marker via orthology, IEA based on SNCA (Hsa)
- Pank4 (pantothenate kinase 4): implicated via orthology, IEA based on CAB1 (Sce)
- Pank2 (pantothenate kinase 2): implicated via orthology, IEA based on CAB1 (Sce), PANK2 (Hsa), fbl (Dme), pank2 (Dre)
- Sncg (synuclein, gamma): marker via orthology, IEA based on SNCG (Hsa)

Shown not to apply (1):
- Pank2 : not implicated, TAS (Pank2<tm1Jgt>) PMID:15525657
